complement binding
Homo sapiens, Harmonizome dataset GO Molecular Function Annotations 2015

Interacting selectively and non-covalently with any component or product of the complement cascade. (Gene Ontology, GO_0001848)

Link: http://amigo.geneontology.org/amigo/term/GO:0001848
Set type: molecular function

Genes (15):
CR2, CALR, CR1, C8G, C5AR1, CFB, C1QBP, CD46, MASP2, APCS, CRP, C8A, CD59, PTX3, CD93
